Organism: Homo sapiens
Source: Alliance of Genome Resources disease annotations
Evidence codes: IAGP association of genotype and phenotype; IEA electronic annotation; IEP expression pattern

Associated genes (6):
- CASR (calcium sensing receptor): implicated, IAGP | implicated via orthology, IEA based on Casr (Mmu)
- CDC73 (cell division cycle 73): implicated via orthology, IEA based on Cdc73 (Mmu) | implicated, IAGP
- GCM2 (GCM transcription factor 2): implicated, IAGP
- MEN1 (menin 1): implicated via orthology, IEA based on Men1 (Mmu) | implicated, IAGP PMID:16563611
- MYC (MYC proto-oncogene, bHLH transcription factor): marker, IEP PMID:17047023
- TRPV6 (transient receptor potential cation channel subfamily V member 6): implicated, IAGP

Further genes annotated to more specific terms (11):
ABCG2, ENG, KL, MIR30E, PIN1, PIN1P1, PTGER2, PTGS2, PTH, TNFRSF11B, VDR

Disease: hyperparathyroidism
A parathyroid gland disease characterized by an overactivity of the parathyroid glands, leading to an excess of parathyroid hormone in the body.
Identifier: DOID:13543
Parent terms: is a parathyroid gland disease
Child terms with annotated genes: primary hyperparathyroidism (3); secondary hyperparathyroidism (11)
